# voltage-gated proton channel activity

Organism: Sus scrofa
Source: Gene Ontology annotations
Aspect: molecular function
Evidence codes: IBA biological aspect of ancestor; IEA electronic annotation; ISS sequence or structural similarity

Enables the transmembrane transfer of a proton by a voltage-gated channel. A voltage-gated channel is a channel whose open state is dependent on the voltage across the membrane in which it is embedded.

Genes annotated directly (1):
- HVCN1 (hydrogen voltage gated channel 1): enables, IEA; IBA

Shown not to apply (1):
- CYBB (cytochrome b-245 beta chain): enables, ISS

Identifier: GO:0030171
Synonyms: voltage gated proton channel activity; voltage-dependent proton channel activity
Parent terms: is a proton channel activity; is a voltage-gated monoatomic cation channel activity
